GO term: GDP-L-fucose synthase activity
Species: Caenorhabditis elegans
Database: Gene Ontology annotations
Description: Catalysis of the reaction: GDP-L-fucose + NAD+ = GDP-4-dehydro-6-deoxy-D-mannose + NADH + H+.
Identifier: GO:0050577
Parent terms: is a oxidoreductase activity, acting on the CH-OH group of donors, NAD or NADP as acceptor
Aspect: molecular function
Evidence codes: IBA biological aspect of ancestor; IDA direct assay; IEA electronic annotation

Genes annotated directly (1):
- ger-1 (GDP-L-fucose synthase): enables, IDA PMID:16650000; IEA; IBA
